Organism: Homo sapiens
Source: Enrichr library PFOCR Pathways 2023
Set type: genes read from a pathway figure of a published paper
Resource: https://pfocr.wikipathways.org/

Genes (12):
- APC (APC regulator of Wnt signaling pathway)
- BIRC5 (baculoviral IAP repeat containing 5)
- CXCR4 (C-X-C motif chemokine receptor 4)
- FZD1 (frizzled class receptor 1)
- GSK3B (glycogen synthase kinase 3 beta)
- LEF1 (lymphoid enhancer binding factor 1)
- LRP5 (LDL receptor related protein 5)
- LRP6 (LDL receptor related protein 6)
- MYC (MYC proto-oncogene, bHLH transcription factor)
- PTEN (phosphatase and tensin homolog)
- RSPO2 (R-spondin 2)
- TNKS (tankyrase)

Set: PMC5006627 F1
Study: PMC5006627
